Organism: Caenorhabditis elegans
Source: Alliance of Genome Resources disease annotations
Evidence codes: IEA electronic annotation

Associated genes (1):
- cdc-73 (Cell division cycle protein 73): implicated via orthology, IEA based on CDC73 (Hsa) | marker via orthology, IEA based on CDC73 (Hsa)

Disease: parathyroid carcinoma
An endocrine gland cancer located in the parathyroid glands located in the neck.
Identifier: DOID:1540
Synonyms: carcinoma of parathyroid gland; malignant neoplasm of parathyroid gland; malignant neoplasm of the parathyroid; malignant tumor of parathyroid gland; neoplasm of parathyroid gland; parathyroid carcinomas
Parent terms: is a carcinoma; is a Parathyroid Cancer
